Relations of Homo sapiens CAT in curated interaction databases, through Pathway Commons

CAT interacts with ABL1 (BioGRID) [PMID 12777400]; ABL2 (BioGRID/HPRD) [PMID 12777400]; ACAA1 (IntAct/BioGRID) [PMID 26344197, 29568061]; ACAD11 (IntAct/BioGRID) [PMID 29568061]; ACE2 (BioGRID) [PMID 26344197, 36057605]; ACOT8 (IntAct/BioGRID) [PMID 29568061]; ACOX1 (IntAct/BioGRID) [PMID 26344197, 29568061]; ACOX3 (IntAct/BioGRID) [PMID 29568061]; ACTR3 (IntAct/BioGRID) [PMID 26496610]; AGL (BioGRID) [PMID 26344197]; AGPS (IntAct/BioGRID) [PMID 29568061, 34079125]; AHSG (IntAct/BioGRID) [PMID 29568061]; ALDH7A1 (BioGRID) [PMID 26344197]; APP (IntAct/BioGRID) [PMID 10567208, 21832049]; ARHGAP24 (BioGRID) [PMID 36168627]; ATP5IF1 (BioGRID) [PMID 26344197]; BCAT2 (BioGRID) [PMID 26344197]; BRCA2 (BioGRID) [PMID 27433848]; CCDC8 (BioGRID) [PMID 24711643]; CCNF (BioGRID) [PMID 36114006]; CCP110 (IntAct) [PMID 35709258]; CD274 (BioGRID) [PMID 32941674]; CFL1 (BioGRID) [PMID 26344197]; CFL2 (BioGRID) [PMID 26344197]; CFTR (IntAct/BioGRID) [PMID 26618866, 36012204].
CAT interacts with CIC (BioGRID) [PMID 29844126]; COLEC10 (HPRD) [PMID 16236267]; CROT (IntAct/BioGRID) [PMID 29568061]; CSTPP1 (IntAct/BioGRID) [PMID 29568061]; CTNNA1 (BioGRID) [PMID 37381005]; CTSB (BioGRID) [PMID 26208400]; CYCS (BioGRID) [PMID 26344197]; CYLD (BioGRID) [PMID 27591049]; DAG1 (IntAct) [PMID 30914516]; DDX24 (BioGRID) [PMID 35864588]; DDX39B (BioGRID) [PMID 32989256]; DECR2 (IntAct/BioGRID) [PMID 29568061]; DHRS4 (IntAct/BioGRID) [PMID 29568061]; DHX40 (IntAct/BioGRID) [PMID 29568061]; DISC1 (IntAct/BioGRID) [PMID 29961565]; DYRK1A (BioGRID) [PMID 31024071]; ECH1 (IntAct/BioGRID) [PMID 29568061]; ECI2 (IntAct/BioGRID) [PMID 29568061]; EHHADH (IntAct/BioGRID) [PMID 16781659, 29568061]; ENO1 (BioGRID) [PMID 22658674, 26344197]; ENO3 (BioGRID) [PMID 26344197]; EPHX2 (IntAct/BioGRID) [PMID 29568061]; ESR1 (BioGRID) [PMID 26487511]; FAHD1 (BioGRID) [PMID 26344197]; FAHD2A (BioGRID) [PMID 26344197].
CAT interacts with FAM20C (BioGRID) [PMID 32149426]; FANCD2 (BioGRID) [PMID 31180492]; FHIP2A (IntAct) [PMID 34882091]; G6PD (IntAct/BioGRID) [PMID 29568061]; GABARAPL1 (IntAct) [PMID 20562859]; GNAS (IntAct/BioGRID) [PMID 26496610]; GNG12 (IntAct/BioGRID) [PMID 29568061]; GNPAT (IntAct/BioGRID) [PMID 29568061]; GRPEL1 (IntAct/BioGRID) [PMID 29568061]; GSK3B (IntAct/BioGRID) [PMID 30824926]; GSTK1 (IntAct/BioGRID) [PMID 29568061]; HACL1 (IntAct/BioGRID) [PMID 29568061]; HDAC2 (BioGRID) [PMID 30737378]; HMGCL (IntAct/BioGRID) [PMID 29568061]; HSD17B4 (IntAct/BioGRID) [PMID 22939629, 29568061]; HSDL2 (IntAct/BioGRID) [PMID 29568061]; HSF1 (BioGRID) [PMID 36339263]; HSPE1 (BioGRID) [PMID 26344197]; ISOC1 (IntAct/BioGRID) [PMID 29568061]; ITSN1 (IntAct/BioGRID) [PMID 32203420]; JUP (IntAct/BioGRID) [PMID 26496610]; KEAP1 (BioGRID) [PMID 21988832]; KPLCE (BioGRID) [PMID 24981860]; LACC1 (IntAct) [PMID 27478939]; LDHA (BioGRID) [PMID 26344197].
CAT interacts with LDHB (BioGRID) [PMID 26344197]; LIMA1 (IntAct/BioGRID) [PMID 29568061]; LONP2 (IntAct/BioGRID) [PMID 29568061]; LOXL2 (BioGRID) [PMID 31409639]; LRRK2 (IntAct) [PMID 31046837]; MAP1LC3B (BioGRID) [PMID 33545068]; MCM2 (BioGRID) [PMID 25963833]; MECP2 (BioGRID) [PMID 22939629]; METTL14 (IntAct/BioGRID) [PMID 29507755]; MLF2 (IntAct/BioGRID) [PMID 29568061]; MOB3C (BioGRID) [PMID 37536630]; MOV10 (BioGRID) [PMID 22658674]; MPO (BioGRID) [PMID 31536960]; MTA1 (IntAct/BioGRID) [PMID 29568061]; MYC (BioGRID) [PMID 29467282, 36424410]; MYO1B (IntAct/BioGRID) [PMID 29568061]; NEK2 (BioGRID) [PMID 29863498]; NFKB1 (IntAct) [PMID 25609649]; NLRP7 (BioGRID) [PMID 33838681]; NME2P1 (IntAct/BioGRID) [PMID 29568061]; NT5E (IntAct/BioGRID) [PMID 29568061]; NTRK1 (BioGRID) [PMID 25921289]; NUDT12 (IntAct/BioGRID) [PMID 29568061]; NUDT19 (IntAct/BioGRID) [PMID 29568061]; NUTM2F (IntAct) [PMID 35016035].
CAT interacts with OGT (BioGRID) [PMID 32994395]; ORC3 (IntAct/BioGRID) [PMID 29568061]; ORC4 (IntAct/BioGRID) [PMID 29568061]; PCNA (IntAct) [PMID 26030842]; PECR (IntAct/BioGRID) [PMID 29568061]; PEX14 (IntAct/BioGRID) [PMID 29568061]; PEX5 (IntAct/BioGRID) [PMID 10567403, 20178365, 22002062, 29568061]; PGM1 (BioGRID) [PMID 26344197]; PHF21B (IntAct/BioGRID) [PMID 24981860]; PHYH (IntAct/BioGRID) [PMID 29568061]; PLEKHA4 (BioGRID) [PMID 31091453]; PNPLA8 (IntAct/BioGRID) [PMID 29568061]; POLD1 (IntAct/BioGRID) [PMID 29568061]; POTEJ (IntAct/BioGRID) [PMID 29568061]; PPA2 (BioGRID) [PMID 26344197]; PRDX1 (BioGRID) [PMID 26344197]; PRDX2 (BioGRID) [PMID 26344197]; PRDX5 (BioGRID) [PMID 26344197]; PRKN (BioGRID) [PMID 35256949]; PRMT1 (BioGRID) [PMID 34728620]; PSMD12 (IntAct/BioGRID) [PMID 29568061]; PTEN (BioGRID) [PMID 29117568]; PTGR3 (IntAct/BioGRID) [PMID 29568061]; PTPN11 (BIND/IntAct/HPRD) [PMID 15556604]; RAB14 (IntAct) [PMID 23333653].
CAT interacts with RAB6A (IntAct) [PMID 23333653]; RANBP9 (BioGRID) [PMID 34383978]; RECQL4 (BioGRID) [PMID 29229926]; REST (BioGRID) [PMID 27976729]; RNF4 (BioGRID) [PMID 29180619]; RNF8 (BioGRID) [PMID 35831895]; RPA2 (IntAct/BioGRID) [PMID 29568061]; S100A4 (BioGRID) [PMID 35831314]; SANBR (IntAct/BioGRID) [PMID 29568061]; SCML2 (IntAct/BioGRID) [PMID 29568061]; SCP2 (IntAct/BioGRID) [PMID 29568061]; SH2D3C (IntAct/BioGRID) [PMID 31980649]; SMARCA4 (IntAct/BioGRID) [PMID 26496610, 29568061]; SNX5 (IntAct/BioGRID) [PMID 29568061]; SNX6 (IntAct/BioGRID) [PMID 29568061]; SOD1 (BioGRID) [PMID 26344197]; SOD2 (BioGRID) [PMID 26344197]; SORD (BioGRID) [PMID 26344197]; SOX2 (BioGRID) [PMID 34732716]; STIM1 (BioGRID) [PMID 22939629]; TAF1 (BIND) [PMID 12808131]; TAF15 (BioGRID) [PMID 29884807]; TANGO2 (BioGRID) [PMID 26344197]; TBC1D19 (IntAct/BioGRID) [PMID 29568061]; TLR10 (HPRD) [PMID 16482509].
CAT interacts with TNIP1 (BioGRID) [PMID 36898370]; TRIM67 (BioGRID) [PMID 36215168]; TUBA8 (BioGRID) [PMID 16781659, 29568061]; TYSND1 (IntAct/BioGRID) [PMID 22002062, 29568061]; UBE2I (IntAct/BioGRID) [PMID 29568061]; UFC1 (BioGRID) [PMID 26344197]; USP53 (IntAct/BioGRID) [PMID 19615732]; UTRN (BioGRID) [PMID 31536960]; VWA8 (IntAct/BioGRID) [PMID 29568061, 32877691]; YEATS2 (IntAct/BioGRID) [PMID 29568061]; ZBTB33 (IntAct/BioGRID) [PMID 29568061]; ZCCHC8 (IntAct/BioGRID) [PMID 29568061]; ZRANB1 (BioGRID) [PMID 35944360]; ZUP1 (BioGRID) [PMID 29563501].
CAT is affected by heme (IntAct) [PMID 10656833, 14681455, 18379038, 19479899, 21904028, 28384098].